Organism: Mus musculus
Source: UniBind robust binding sites (part 3 of 3)
Method: ChIP-seq peaks with a well-placed motif match, within 1000 bases of a transcription start site; from most of the collection's experiments

Genes with a site, most supported first, continued:
Atg3, Slc35a5, Cd200, Cip2a, Dzip3, ENSMUSG00000022639, Alcam, Nfkbiz, Nxpe3, Zbtb11, ENSMUSG00000102101, Trmt10c, Tmem45a, Gm15839, Tbc1d23, Gm49581, Dcbld2, ENSMUSG00000086827, Cldnd1, 4930453N24Rik, Zfp654, Cggbp1, Gbe1, Nrip1, Usp25,
D16Ertd472e, Mir155hg, App, Tiam1, Eva1c, Synj1, Ifnar2, A930006K02Rik, Gm49626, Gm49625, Ifngr2, Dnajc28, Gart, Cbr1, Morc3, ENSMUSG00000116927, Hlcs, Ripply3, Pigp, Ttc3, ENSMUSG00000116838, Tfb1m, 1700102H20Rik, 3300005D01Rik, Dynlt1a,
Rsph3b, Gm49719, Tagap, Rsph3a, Gm1604a, Sft2d1, 4930506C21Rik, Gm49987, Mrpl18, Tcp1, Sod2, ENSMUSG00000085705, Dll1, Tbp, Psmb1, Chd1, Rgmb, Lnpep, Zfp52, 9330136K24Rik, Zfp983, ENSMUSG00000117070, Zfp946, Bicdl2, Tnfrsf12a,
Kremen2, Flywch1, Gm16275, Tbc1d24, ENSMUSG00000085185, Ntn3, Rnps1, D330041H03Rik, Snord60, Tsc2, Nthl1, Nherf2, Zfp598, Syngr3, Msrb1, Meiob, Hagh, Fahd1, Igfals, Spsb3, Nubp2, Mrps34, Eme2, Chtf18, Rpusd1,
Antkmt, Metrn, Jmjd8, Rhot2, Mcrip2, Pgap6, Mrpl28, Arhgdig, Fam234a, Neurl1b, Bnip1, Kifc5b, Phf1, Cuta, Syngap1, Mir3083, Gm50295, Ip6k3, Stk38, Mtch1, ENSMUSG00000117575, Gm26885, Glo1, Glp1r, Ubash3a,
Pde9a, Ndufv3, ENSMUSG00000013562, Cbs, Notch3, Brd4, Gm26549, Pglyrp2, Cyp4f17, Zfp563, Zfp81, 2310061I04Rik, Gm16279, Gnl1, Prr3, H2-T23, Crisp2, Enpp5, Runx2, ENSMUSG00000073394, Tmem151b, Nfkbie, Slc29a1, Rsph9, Lrrc73,
Tjap1, Abcc10, Cul7, Rrp36, Rpl7l1, Gm20517, Bysl, Med20, Nfya, Oard1, Unc5cl, Rftn1, Tbc1d5, Plin3, Kdm4b, Ranbp3, Ndufa11, Vmac, Nrtn, Rfx2, Clpp, Khsrp, Slc25a23, Trip10, Cntnap5c,
Fbxl17, Man2a1, Rab31, Ppp4r1, Ankrd12, ENSMUSG00000117069, Myl12b, Myl12a, Gm49909, Lbh, Lclat1, E330032C10Rik, Galnt14, Dpy30, Slc30a6, Crim1, ENSMUSG00000117648, Fez2, Prkd3, Cdc42ep3, Gm17315, Rmdn2, Dhx57, Morn2, ENSMUSG00000117375,
Map4k3, ENSMUSG00000054957, Haao, ENSMUSG00000117611, ENSMUSG00000117431, ENSMUSG00000117446, Six2, Srbd1, ENSMUSG00000117628, Mcfd2, Ttc7, 4833418N02Rik, Gm30794, ENSMUSG00000117414, Epcam, Msh2, Fbxo11, Mettl4, 2700099C18Rik, Map3k8, 4833419F23Rik, Gm50096, Mir1893, Gm28529, Rmc1,
Npc1, Ttc39c, Gm50063, Ss18, Kctd1, B4galt6, Rprd1a, Slc39a6, Elp2, Mocos, Ammecr1l, Polr2d, Gm26533, Stard4, Nrep, Gm10549, Apc, Gm10548, Ctnna1, Matr3, Spata24, Gm50318, ENSMUSG00000100320, Hbegf, Slc35a4,
Apbb3, Ndufa2, Ik, Wdr55, Gm29994, Fchsd1, Rnf14, Gm15334, Rbm27, Gm4013, Jakmip2, Dcp2, Trim36, ENSMUSG00000103616, ENSMUSG00000086600, Snx24, Csnk1g3, Redrum, Gramd2b, Phax, Aldh7a1, Prrc1, Ctxn3, Smim3, Dctn4,
Rps14, Ndst1, Mir5107, Camk2a, Pdgfrb, Hmgxb3, Grpel2, 1500015A07Rik, Afap1l1, Ablim3, Sh3tc2, Napg, Txnl1, Nars1, Nedd4l, ENSMUSG00000114210, Gm50119, Mppe1, Impa2, Afg3l2, Prelid3a, Spire1, Seh1l, Gm26910, Elac1,
Ska1, Gm10532, A330094K24Rik, Pstpip2, F830208F22Rik, Epg5, Setbp1, Pard6g, Rbfa, Mbp, Gm30889, Zfp516, Cd226, Cpt1a, Lrp5, Ndufs8, Unc93b1, Ssh3, Rhod, A930001C03Rik, Rbm14, Gm21992, Peli3, Gm54420, Slc29a2,
Cd248, Cnih2, Eif1ad, Banf1, Fosl1, Efemp2, Mus81, ENSMUSG00000117966, Gm31166, Ap5b1, Sipa1, Znrd2, Gm50387, ENSMUSG00000043488, Neat1, ENSMUSG00000098543, ENSMUSG00000098974, ENSMUSG00000098986, Frmd8, Tigd3, Pola2, Mrpl49, Fau, Tm7sf2, Snx15,
Gpha2, Gm50198, Map4k2, Catsperz, Cox8a, Naa40, Rcor2, Tmem179b, Hnrnpul2, Ttc9c, Ints5, Ganab, Ddb1, Tkfc, Cd5, A430093F15Rik, Tmem109, Ms4a1, Osbp, Mpeg1, Fam111a, Psat1, Gnaq, Ostf1, Nmrk1,
1110059E24Rik, Abhd17b, Tjp2, Fxn, Pip5k1b, Zng1, Dock8, Ak3, Jak2, Plgrkt, Mlana, Brd10, Gm50373, Uhrf2, Sgms1, Sgms1os1, Papss2, Rnls, Stambpl1, Fas, Hhex, Exoc6, Pdlim1, Ccnj, Lcor,
Arhgap19, Frat2, Hoga1, Marveld1, Golga7b, Pyroxd2, Slc25a28, BC037704, Bloc1s2, Gm6951, Scd2, Scd1, Hif1an, Pax2, Slf2, Lzts2, Sfxn3, Fbxw4, Gm50196, Armh3, 4930505N22Rik, Elovl3, Psd, Fbxl15, Cuedc2,
Slc68a1, Sufu, Calhm2, Sh3pxd2a, Sfr1, Gsto1, Xpnpep1, Smndc1, ENSMUSG00000117768, 4833407H14Rik, Shoc2, Bbip1, Gpam, ENSMUSG00000118099, Dclre1a, Nhlrc2, Afap1l2, Mir3086, Eno4, Slc18a2, Gm29261, Dennd10, Fam107b, Frmd4a, Phyh,
Echdc3, Gm38386, Gm37851, Il2ra, Ankrd16, Fbh1, Hacd1, Stam, Stamos, Arl5b, Nsun6, Skida1, Arhgap21, Gm13375, Pdss1, ENSMUSG00000069136, Acbd5, Psd4, Ehmt1, Zmynd19, Gm53031, Nrarp, Tor4a, Slc34a3, Npdc1,
Paxx, Phpt1, Dnlz, ENSMUSG00000086779, Surf6, Gm13398, Brd3, Wdr5, Rxra, Olfm1, Ntng2, 6530402F18Rik, Slc27a4, Dync2i2, Phyhd1, Crat, Ptpa, ENSMUSG00000075416, BC005624, Usp20, Fnbp1, Gpr107, D330023K18Rik, Ncs1, Mir6998,
Gm13427, LOC139307843, Aif1l, ENSMUSG00000050592, Bbln, Dpm2, St6galnac4, Ak1, Sh2d3c, Ttc16, Ptrh1, ENSMUSG00000085397, Stxbp1, Garnl3, Mvb12b, Gapvd1, Traf1, Cntrl, Dab2ip, Ttll11, Pdcl, Strbp, Psmb7, ENSMUSG00000085201, Arpc5l,
Arhgap15, Zeb2os, ENSMUSG00000098566, Acvr2a, Mmadhc, Gm13483, Rbm43, Tnfaip6, Rif1, Stam2, Gpd2, ENSMUSG00000054181, Ly75, Psmd14, Ifih1, Grb14, Cobll1, ENSMUSG00000086881, Dlx1, Pdk1, Sp3, Ola1, Gpr155, ENSMUSG00000087176, Chn1os3,
Chn1, Atf2, Lnpk, ENSMUSG00000087205, Hoxd8, ENSMUSG00000086813, Agps, Ccdc141, Nckap1, Dusp19, Fam171b, Zswim2, Ctnnd1, Ypel4, Slc43a3, Kbtbd4, Ndufs3, Psmc3, Gm13778, Spi1, Madd, Creb3l1, Pex16, Cry2, Trp53i11,
Tspan18, Mir7001, Prr5l, Ldlrad3, Abtb2, Lmo2, Cd59b, Rcn1, Bdnf, Lgr4, Lpcat4, Katnbl1, Emc7, Meis2, D330050G23Rik, ENSMUSG00000099470, Eif2ak4, Pak6, Ankrd63, Plcb2, Ccdc9b, Disp2, Bahd1, Gm14207, Rtf1,
Tyro3, Mga, Ehd4, Zfp106, Tmem62, ENSMUSG00000105465, Tubgcp4, Zscan29, Map1a, Gm14978, Ckmt1, Frmd5, Spg11, Shf, Gatm, Slc30a4, Sqor, Myef2, ENSMUSG00000086416, Dut, Shc4, Eid1, Dtwd1, Fam227b, Atp8b4,
Snrnp200, 1810024B03Rik, Astl, Morrbid, Gm29010, Zc3h8, Zc3h6, Gm10762, Ttl, ENSMUSG00000087151, Polr1b, AI847159, Sirpa, Snrpb, Nop56, Snord110, Ebf4, Cpxm1, Mrps26, 4930473A02Rik, Slc4a11, Hspa12b, Pank2, Prnd, Slc23a2,
Gm14051, Pcna, ENSMUSG00000087377, Cds2, Shld1, Lrrn4, Mkks, Slx4ip, Gm56450, Kat14, Pet117, Naa20, Cfap61, Xrn2, Gzf1, Zfp120, Nsfl1c, Fam110a, Slc52a3, Scrt2, Tbc1d20, Rbck1, ENSMUSG00000089898, Tspyl3, Kif3b,
Dnmt3b, ENSMUSG00000079000, Efcab8, Snta1, Cbfa2t2, Pxmp4, Zfp341, ENSMUSG00000097602, Chmp4b, Ahcy, ENSMUSG00000109877, Itch, Dynlrb1, Map1lc3a, Ncoa6, Gss, ENSMUSG00000085010, Trpc4ap, Mmp24, Eif6, Gm16098, Cep250, Epb41l1, 4930405A21Rik, 5430405H02Rik,
Rbl1, Tti1, Rprd1b, Tgm2, Bpi, Sack1d, Dhx35, Mafb, Chd6, Gm45447, Srsf6, L3mbtl1, Mybl2, Oser1, ENSMUSG00000099632, Fitm2, ENSMUSG00000053353, Serinc3, 0610039K10Rik, Pkig, ENSMUSG00000087129, Tomm34, Stk4, Kcns1, Slpi,
Sdc4, Pltp, Slc12a5, Cd40, Ncoa3, Gm11464, ENSMUSG00000085129, Kcnb1, 1110018N20Rik, Slc9a8, Ube2v1, Ripor3, Gm14236, Pard6b, Nfatc2, Pfdn4, Gm16796, Mims2, Cass4, Rbm38, ENSMUSG00000087442, Zbp1, Pmepa1, Pmepa1os, Phactr3,
Gm17180, Lama5, Slco4a1, Dido1, Slc17a9, Ythdf1, Arfgap1, Rtel1, Zgpat, Arfrp1, Dnajc5, Tcea2, Oprl1, Zc2hc1a, Hey1, Fabp5, E2f5, Rbis, Ca2, Hltf, Gm36983, Tnik, Prkci, Skil, Bbs7,
Spry1, Gm42922, Plk4, Mfsd8, Abhd18, Gm2011, Noct, Mgarp, Gm38200, Maml3, Gm30074, Nhlrc3, Proser1, Rfxap, Wwtr1, Gm43098, Pfn2, Siah2, 4930593A02Rik, Sucnr1, Mbnl1, Gmps, Lxn, 1110032F04Rik, Ift80,
Smc4, Trim59, Ppm1l, Rapgef2, 6430573P05Rik, Fnip2, 4930589L23Rik, Tmem131l, Trim2, Gatb, ENSMUSG00000085527, Glt28d2, Gm37240, ENSMUSG00000106508, Dclk2, Arhgef11, ENSMUSG00000093230, Mettl25b, Isg20l2, Iqgap3, 1700113A16Rik, Cct3, Tsacc, ENSMUSG00000078691, Pmf1,
Sema4a, Msto1, Clk2, Entrep3, ENSMUSG00000086718, Thbs3, Mtx1, Muc1, Dpm3, Slc50a1, Efna1, Efna3, Efna4, ENSMUSG00000097004, Adam15, Pygo2, Pbxip1, Pmvk, Chrnb2, Gm8969, Slc39a1, Crtc2, ENSMUSG00000105350, Ints3, Chtop,
S100a14, S100a11, Celf3, Tuft1, ENSMUSG00000085250, Rfx5, Pi4kb, Zfp687, ENSMUSG00000085956, Tnfaip8l2, Sema6c, Setdb1, Gm4349, Arnt, Ciart, BC028528, Anp32e, Plekho1, H2bc21, H2ac20, Gm15444, ENSMUSG00000106431, ENSMUSG00000064796, Gm21960, Terc,
ENSMUSG00000087610, Polr3gl, Pex11b, Gm42957, Acp6, Chd1l, Gm43075, Fmo5, Pde4dip, Atp1a1, Tspan2, Tspan2os, Sike1, Magi3, Gm24223, Ppm1j, Rhoc, Cttnbp2nl, Ddx20, ENSMUSG00000074344, Lrif1, Csf1, Gstm7, Sars1, Wdr47,
Stxbp3, Prpf38b, S1pr1, Gm9889, Gm29736, Ptbp2, Cnn3, F3, Gm43823, Bcar3, Fnbp1l, Arln, 4933405D12Rik, Usp53, Sec24d, Mettl14, Camk2d, ENSMUSG00000105116, Gm42525, Gm43355, Casp6, Mcub, Sec24b, Lef1, Lef1os1,
Gm42449, Hadh, ENSMUSG00000106268, Ints12, Gstcd, Ppa2, Gm43254, Tet2, Gm42567, ENSMUSG00000104530, Cenpe, Cisd2, Ube2d3, 4930539J05Rik, Ddit4l, Eif4e, Mir1956, Tspan5, 9530052C20Rik, 2410004B18Rik, Syde2, Prkacb, Usp33, Pigk, St6galnac3,
Acadm, Ankrd13c, Rps20, Gm24016, Ubxn2b, Sdcbp, Asph, ENSMUSG00000092724, Ccne2, Decr1, Ripk2, Parail, Rmdn1, Wwp1, Map3k7, Ankrd6, Aco1, Smu1, Nfx1, Dcaf12, Sigmar1, Il11ra1, Vcp, Atosb, Rusc2,
Arhgef39, ENSMUSG00000087142, Gba2, Rgp1, Melk, Zbtb5, 1700055D18Rik, Tomm5, Slc25a51, Tdrd7, Tmod1, Ncbp1, Tstd2, Anp32b, Tgfbr1, Erp44, Invs, Tmeff1, Pgap4, Rnf20, Tmem38b, ENSMUSG00000087614, Klf4, Elp1, Abitram,
Ctnnal1, Epb41l4b, Ptpn3, Txn1, Ptgr1, Ugcg, Susd1, Snx30, Hdhd3, Alad, Whrn, Atp6v1g1, Tmem268, Trim32, Megf9, Tle1, C630043F03Rik, Kdm4c, ENSMUSG00000085482, Zdhhc21, Klhl9, Gm26566, Mtap, Cdkn2a, Cdkn2b,
ENSMUSG00000098669, 0610025J13Rik, Dock7, Alg6, Pgm1, Ak4, Leprot, Oma1, Usp24, Pcsk9, Bsnd, Dhcr24, Cimap2, Gm12899, Magoh, Cpt2, Zyg11b, Coa7, Nrdc, Bend5, Spata6, Tal1, Cyp4x1, Cyp4x1os, Atpaf1,
Nsun4, Lurap1, Akr1a1, Prdx1, Mutyh, Toe1, Eif2b3, Btbd19, Tmem53, Armh1, Ipo13, Hyi, Tmem125, Ebna1bp2, Cfap57, Zfp691, P3h1, AU022252, Ppcs, Zmynd12, Rimkla, Hivep3, Foxo6, Ctps1, Exo5,
Zfp69, Smap2, Rlf, Ppt1, Cap1, Ppie, Hpcal4, Utp11, Inpp5b, Csf3r, Stk40, Eva1b, Mnmip1, Ago4, Clspn, Sfpq, Zmym6, Rbbp4, Zbtb8os, Zcchc17, Snrnp40, Nkain1, ENSMUSG00000084869, ENSMUSG00000070717, Gmeb1,
Rab42, Dnajc8, Fgr, Wasf2, Gpr3, Sytl1, Tmem222, Wdtc1, Tent5b, Pigv, Rps6ka1, Dhdds, Cd52, Pdik1l, Paqr7, Selenon, Man1c1, Syf2, Stpg1, Nipal3, Srsf10, Pnrc2, Cnr2, Gale, Pithd1,
Eloa, ENSMUSG00000066178, Luzp1, Kdm1a, Cdc42, Rap1gap, Rap1gapos, Eif4g3, ENSMUSG00000078519, Sh2d5, Ddost, Pink1, ENSMUSG00000098364, Camk2n1, Arhgef10l, ENSMUSG00000095878, Crocc, Tmem82, Plekhm2, Dnajc16, Fhad1, Tmem51, Tmem51os1, Kazn, Tnfrsf1b,
Tnfrsf8, Mfn2, Exosc10, Spsb1, Gm13096, Rpl22, A430005L14Rik, Trp73os, Gm20421, Rer1, Morn1, Faap20, Cfap74, Mib2, Mxra8, Mxra8os, Ints11, Cptp, Ube2j2, C1qtnf12, Gm37090, Tnfrsf18, Agrn, AW011738, Akap9,
Mterf1b, Abcb1a, Crot, ENSMUSG00000099209, Gm37153, Phtf2, Tmem60, Gsap, Armc10, Fbxl13, Orc5, 6030443J06Rik, Gm43566, Snhg26, Cdk5, Asb10, Smarcd3, Rheb, 2900005J15Rik, Actr3b, Insig1, Gm26608, Hadha, Hadhb, Slc35f6,
Mir5625, Cenpa, Khk, Slc5a6, Atraid, Cad, ENSMUSG00000101678, Gtf3c2, Ppm1g, Nrbp1, Gm9970, Zfp512, ENSMUSG00000106950, AI839979, Yes1, ENSMUSG00000107277, Prr14l, Depdc5, Spon2, Uvssa, Fam53a, ENSMUSG00000097271, Slbp, ENSMUSG00000106834, Nsd2,
Nelfa, Poln, Haus3, Mxd4, Gm42559, Sh3bp2, Slc75a1, Acox3, Afap1, Man2b2, Crmp1, Slc2a9, Tapt1, Gm42984, Qdpr, Ncapg, 1600023N17Rik, Pi4k2b, Arap2, Pgm2, ENSMUSG00000093029, Klf3, ENSMUSG00000097640, ENSMUSG00000106205, Fam114a1,
Mir574, Ube2k, Pds5a, N4bp2, ENSMUSG00000106978, Nsun7, Slc30a9, Gm42466, Atp8a1, Gm5108, Commd8, Tec, 1700071G01Rik, Ociad1, Ociad2, Snora26, Dancr, Gm43416, Chic2, Ppat, Paics, Cenpc1, Uba6, Ythdc1, Utp3,
Mob1b, Adamts3, Cox18, Cdkl2, Sdad1, Stbd1, Septin11, Gm43173, Gm43147, Paqr3, Hnrnpdl, Hpse, Wdfy3, ENSMUSG00000106492, Arhgap24, Ptpn13, Aff1, Hsd17b11, Nudt9, Gm43545, Lrrc8d, Zfp326, ENSMUSG00000099061, Gm29464, Btbd8,
Gfi1, ENSMUSG00000090030, Gm43592, Dipk1a, Mtf2, Tmem175, Gak, Slc26a1, Ankle2, ENSMUSG00000104970, Ulk1, Ttc28, Pitpnb, ENSMUSG00000099219, Gm27680, Srrd, Hps4, Coro1c, Ssh1, Usp30, Ung, Myo1h, Gm57857, Oasl2, Sppl3,
Unc119b, Coq5, Cox6a1, ENSMUSG00000107288, Gm13832, ENSMUSG00000096243, ENSMUSG00000086047, Wsb2, Ksr2, Gm42550, Gm37028, ENSMUSG00000098072, Fbxo21, ENSMUSG00000088085, Rbm19, Plbd2, Rph3a, Erp29, Aldh2, Gm42879, Acad12, Acad10, Brap, Sh2b3, Pheta1,
ENSMUSG00000104719, Cux2, Tctn1, Pptc7, Arpc3, Camkk2, Gm43684, Rnf34, A930024E05Rik, Orai1, AI480526, 4932422M17Rik, Psmd9, Gm15751, Vps33a, Clip1, Gm43797, Kntc1, Rsrc2, Ccdc62, Hip1r, Abcb9, Ogfod2, ENSMUSG00000085433, Tmed2,
Ubc, Gm10382, Dhx37, Aacs, Nipsnap2, Nupr2, Rabgef1, Ncf1, Gtf2i, Mir3965, Mir7228, Eif4h, Limk1, Cldn4, Nsun5, Por, Tmem120a, Lrwd1, Alkbh4, Sh2b2, Serpine1, Trim56, ENSMUSG00000106190, Ufsp1, Mir8116,
Ephb4, Actl6b, Agfg2, Ppp1r35, Ap4m1, Mcm7, Lamtor4, Pdgfa, 6330403L08Rik, Get4, Adap1, Cox19, Gpr146, Zfand2a, Gm42424, Iqce, Card11, Tnrc18, ENSMUSG00000082308, Fscn1, Zfp12, ENSMUSG00000097287, Eif2ak1, Lmtk2, Tecpr1,
Gm43267, Trrap, Arpc1b, Zfp655, Rnf6, Cdk8, Rpl21, Gtf3a, Lnx2, Polr1d, Alox5ap, B3glct, N4bp2l2, Pds5b, ENSMUSG00000097321, Bet1, Casd1, Sdhaf3, Gm26774, C1galt1, A430035B10Rik, Phf14, Tmem106b, Capza2, ENSMUSG00000098567,
ENSMUSG00000098767, Gm42852, Lsm8, ENSMUSG00000106874, Wnt16, Fam3c, Ndufa5, Asb15, Pot1a, Snd1, Mir129-1, Rbm28, Hilpda, Calu, Atp6v1f, Smo, Strip2, Ube2h, 1700095J07Rik, Copg2, ENSMUSG00000085321, Podxl, Cyren, Wdr91, Slc23a4,
Mtpn, Zc3hav1l, Zc3hav1, Kdm7a, Gm49041, Dennd11, Ezh2, Gm25283, Pdia4, Zfp212, Zfp783, Zfp777, ENSMUSG00000092928, Zfp746, Repin1, Gm44965, Zfp775, Gimap8, Gimap7, Gm28053, Gm7932, Malsu1, Igf2bp3, Hoxa1, Hotairm1,
ENSMUSG00000098537, Hibadh, Gm24355, Jazf1, 9130019P16Rik, Wipf3, Plekha8, Znrf2, Nod1, Kbtbd2, ENSMUSG00000108080, Nt5c3, Vmn1r4, Pyurf, Lancl2, Tigd2, Mad2l1, Gng12, ENSMUSG00000053442, Immt, Gm44771, Polr1a, Ptcd3, Atoh8, Sh2d6,
Kcmf1, Mogs, Gm44287, Rtkn, Dctn1, Tet3, B230319C09Rik, Vax2, Vax2os, ENSMUSG00000098848, Tex261, Alms1, Timcc, Gm44369, Mxd1, Aak1, 2610306M01Rik, Copg1, ENSMUSG00000108227, Gata2, Eefsec, ENSMUSG00000107561, Gm44005, Tpra1, Gm44204,
Plxna1, Xpc, Lsm3, Slc6a6, Nr2c2, Eogt, Gm44065, Arl6ip5, Foxp1, Rybp, Trnt1, Edem1, Thumpd3, Gm43868, Ogg1, Gm15492, Creld1, Vhl, Gm43964, Gm43912, Tatdn2, Gm44331, Tmem40, Rasgef1a, Csgalnact2,
Zfp9, Dcp1b, Adipor2, Erc1, Ccdc77, Kdm5a, C1rl, Mir141, Gm29008, Grcc10, Rnu7, Eno2, Tpi1, Cdca3, Usp5, Gnb3, ENSMUSG00000055818, Pianp, Nop2, Iffo1, Mrpl51, Ncapd2, Tapbpl, Ltbr, ENSMUSG00000101191,
Cd9, ENSMUSG00000101162, Tspan9, Gm44000, Clec2d, Gabarapl1, Etv6, Gm17088, Lrp6, Borcs5, Gpr19, 2810454H06Rik, Gm44238, Gprc5a, Hebp1, Fam234b, Strap, Aebp2, Recql, Golt1b, Cmas, ENSMUSG00000087277, Bhlhe41, Fgfr1op2, Ints13,
Stk38l, Ppfibp1, Mrps35, Sinhcaf, ENSMUSG00000085355, Cnot3, ENSMUSG00000085039, Leng8, D030047H15Rik, Cdc42ep5, Rdh13, Eps8l1, Ppp1r12c, Tmem86b, Cox6b2, Isoc2a, Zfp628, Ssc5d, Sbk2, Zfp78, 1810019N24Rik, Zbtb45, Ube2m, Mzf1, Selenow,
Kptn, Inafm1, Ccdc9, Bbc3, Gm44589, Slc1a5, Strn4, Fkrp, Ccdc8, Hif3a, ENSMUSG00000108807, Mypop, Irf2bp1, Sympk, Foxa3, Dmwd, Mir3100, Fbxo46, Eml2, Mir330, Vasp, Gm44698, Ppp1r13l, Klc3, A930016O22Rik,
Zfp296, Clasrp, Clptm1, Tomm40, Bcl3, ENSMUSG00000108567, Kcnn4, Smg9, Pinlyp, Xrcc1, Gm44970, Rabac1, Grik5, Pafah1b3, Lipe, 4732471J01Rik, B3gnt8, B9d2, Blvrb, Map3k10, Zfp974, Dll3, Timm50, Plekhg2, Lrfn1,
Pak4, Rinl, Gm44702, Ech1, Map4k1, Eif3k, Ggn, Spred3, Kcnk6, Ppp1r14a, Gm44632, Zfp30, Zfp420, Zfp568, Zfp82, Zfp260, Wdr62, ENSMUSG00000109049, Hcst, Nfkbid, ENSMUSG00000109467, Aplp1, Zbtb32, Tmem147, Tmem147os,
Gm17077, ENSMUSG00000097750, Mir7050, Gm10640, ENSMUSG00000104113, Kctd15, Gpatch1, Ankrd27, Rgs9bp, Pdcd5, Dpy19l3, Gm30684, Plekhf1, Zfp939, ENSMUSG00000046372, Gm44573, Gm33989, Klk8, 2310002F09Rik, 1700028J19Rik, 2410002F23Rik, Gm28496, Shank1, Josd2, Emc10,
Garin5a, Spib, Pold1, Kcnc3, ENSMUSG00000109491, Ptov1, Fuz, Ap2a1, Prr12, Nosip, Prrg2, Rcn3, Gm45669, Rps11, Pih1d1, Aldh16a1, Cd37, Trpm4, Kcna7, Ntf5, Bax, Dhdh, Ppp1r15a, ENSMUSG00000003271, Lmtk3,
Grin2d, Tmem143, Syngr4, Sergef, Saal1, Tmem86a, Gm45474, E2f8, Gm2788, Htatip2, Prmt3, Svip, Nipa1, Ube3a, Gm27252, Klf13, Mtmr10, Gm45212, Nsmce3, Snrpa1, Chsy1, Lrrk1, Mef2a, Igf1r, Fam169b,
ENSMUSG00000086628, AU020206, Isg20, Anpep, Gm21057, Gm45206, Prc1, Man2a2, Gm44851, Blm, Alpk3, Platr32, Pde8a, Rps17, Ramac, Efl1, Saxo2, Stard5, Gm16638, Fah, Tmem135, Gm44995, Gm45223, Crebzf, Pcf11,
Rab30, ENSMUSG00000074024, Gab2, Ndufc2, Ints4, Pak1, Acer3, Lrrc32, Emsy, Thap12, ENSMUSG00000086477, Wnt11, Tpbgl, Pold3, Relt, Arhgef17, P2ry2, ENSMUSG00000110239, Anapc15, Lamtor1, Tomt, Numa1, Stim1, Trim68, Gm45527,
Trim34a, Trim5, Apbb1, Dnhd1, Taf10, Tpp1, Ppfibp2, Dennd5a, Sbf2, Rnf141, Far1, Copb1, Psma1, ENSMUSG00000030664, Sox6, 1110004F10Rik, ENSMUSG00000087621, Snord14a, Rps13, Gm44777, Xylt1, Arl6ip1, Itpripl2, Uqcrc2, Gm45112,
Mosmo, ENSMUSG00000097343, Eef2k, Scnn1g, Ubfd1, Ears2, Dctn5, Palb2, Prkcb, Arhgap17, Nsmce1, Il4ra, Katnip, Gtf3c1, Xpo6, Rabep2, Tufm, Cln3, Ino80e, Hirip3, Taok2, Sez6l2, Asphd1, Pagr1a, Pagr1b,
Zfp764l1, Zfp688, Zfp689, B130055M24Rik, Fbrs, Zfp629, Ctf1, Pycard, Gm45205, Armc5, Zfp696, Rgs10, 2310057M21Rik, Hmx2, Bub3, Gm10584, ENSMUSG00000109137, Gm16764, Eef1akmt2, Ptpre, Mki67, Mgmt, Ebf3, 9430038I01Rik, Glrx3,
Ppp2r2d, Mapk1ip1, Stk32c, Pwwp2b, ENSMUSG00000110115, Cfap46, Gm16201, Zfp511, Tubgcp2, Echs1, Paox, Scgb1c1, C330022C24Rik, Ptdss2, Rnh1, Mir210, Phrf1, Slc25a22, Pidd1, Tspan4, Lsp1, Trpm5, Kcnq1, Cdkn1c, Slc67a1,
Phlda2, Mrgpre, Cttn, Gm14376, Fgf15, Insr, Arhgef18, Pex11g, Zfp358, Map2k7, Gm49320, Ctxn1, Arglu1, Mir7654, Lig4, Abhd13, Tnfsf13b, Atp11a, Slc9d1, Dcun1d2, ENSMUSG00000107742, Tdrp, Cln8, Xkr5, Gm21769,
2610005L07Rik, Polb, Plat, Golga7, Gm45412, Plpp5, Ddhd2, Gm17484, Ash2l, Fnta, Thap1, Adgra2, Brf2, Rab11fip1, Rnf122, Rbpms, Dctn6, Leprotl1, Dusp4, Gm35021, Prag1, Gm35520, Lonrf1, Tusc3, Fgf20,
Micu3, Mir7666, Lrp2bp, Ankrd37, Cfap97, Slc25a4, Acsl1, Casp3, Primpol, Stox2, Ing2, ENSMUSG00000074357, Gm31786, Wwc2, Neil3, Spcs3, Hmgb2, Nek1, Palld, Tmem192, Gm45242, Nat2, Psd3, Zfp868, Zfp866,
Gm20422, Gmip, Lpar2, Nr2c2ap, ENSMUSG00000079033, Armc6, Sugp2, ENSMUSG00000087408, Comp, Fkbp8, Gm45546, Jund, Mpv17l2, Ifi30, ENSMUSG00000110575, Il12rb1, Arrdc2, Kcnn1, Myo9b, Haus8, Abhd8, Mrpl34, Plvap, Niban3, B3gnt3,
Tpm4, Ap1m1, Tom1, Gm45822, Nr3c2, ENSMUSG00000074235, Anapc10, Abce1, Elmod2, Ndufb7, Tecr, Adgre5, Prkaca, Zswim4, G430095P16Rik, Nfix, Rad23a, Syce2, ENSMUSG00000003812, Mast1, Prdx2, Trir, Tnpo2, ENSMUSG00000110386, Vps35,
Orc6, Neto2, Mir8109, Brd7, Nod2, Gm22428, Rbl2, Crnde, Gnao1, Gm30606, Mt3, Mt2, Gm45774, Nup93, Dok4, Adgrg5, Adgrg1, Ndrg4, Cnot1, 4930513N10Rik, Got2, Gm45892, Tk2, Cmtm4, Phaf1,
Hsf4, Matcap1, ENSMUSG00000110611, Exoc3l, Elmo3, Slc9a5, Zdhhc1, Ripor1, Gfod2, Cenpt, Nfatc3, Slc7a6os, Prmt7, Zfp90, Vps4a, Gm16208, Zfp612, Cmtr2, ENSMUSG00000090039, Pdpr, ENSMUSG00000084808, Glg1, Rfwd3, Fa2h, Zfp1,
Bcar1, Tmem170, Gm22827, Cdyl2, Cmc2, Cenpn, Gan, Mlycd, Zdhhc7, A130014A01Rik, 6430548M08Rik, A330074K22Rik, Gse1, Clmb, Irf8, Foxc2, Slc7a5, ENSMUSG00000074052, Zc3h18, Cyba, Cdt1, Aprt, Cbfa2t3, A530010L16Rik, Cdh15,
Cpne7, Spata2l, ENSMUSG00000097637, Mc1r, Tubb3, Afg3l1, Dbndd1, Rab4a, Abcb10, Pgbd5, Fam89a, Trim67, Sprtn, Exoc8, Egln1, 4930567H12Rik, Tomm20, Nrp1, Mir1903, Itgb1, Zfp1006, Kbtbd3, Aasdhppt, Tmem123, Birc2,
Cep57, Fam76b, Fut4, Panx1, Zfp266, Zfp846, Fbxl12, Ubl5, Olfm2, Col5a3, Shfl, Dnmt1, Raver1, ENSMUSG00000086016, ENSMUSG00000111497, Cdc37, Atg4d, Kri1, Cdkn2d, Slc44a2, Gm39302, Tmed1, Ldlr, ENSMUSG00000097155, Spc24,
Kank2, Plppr2, Epor, Zfp653, Gm16845, Gm49318, Zfp810, Anln, Eepd1, Vps26b, Ncapd3, Nfrkb, Gm27201, Ets1, Tirap, Srpra, Foxred1, Cdon, Chek1, Pknox2, Robo3, Nrgn, Oaf, A030010E16Rik, Thy1,
Abcg4, Slc37a4, Bcl9l, Phldb1, Mpzl3, Gm48840, Il10ra, Sidt2, Ttc12, Sik2, Pou2af1, Arhgap20, Dmxl2, ENSMUSG00000087801, Cib2, Dnaja4, Psma4, AY074887, Etfa, Peak1, Snx33, Snupn, Prmt2ip, Cox5a, Fam219b,
ENSMUSG00000097445, Csk, Sema7a, Stoml1, Adpgk, Bbs4, Arih1, Celf6, 9230112J17Rik, Kif23, Anp32a, Smad6, Dennd4a, Hacd3, Dpp8, Clpx, Mtfmt, Spg21, Pif1, Rbpms2, Ppib, Dapk2, Aph1b, Lactb, Rora,
Anxa2, Bnip2, Gm28731, Gtf2a2, Aqp9, Gm27231, Gm36948, Rfx7, 4930509E16Rik, Gclc, ENSMUSG00000087052, Mto1, Gm17324, Lca5, Bckdhb, Gm36278, Me1, A330041J22Rik, Snx14, 9330159M07Rik, Gm26611, Ctsh, Tbc1d2b, Plscr1, Dipk2a,
Pls1, Atr, 1700065D16Rik, Gk5, Zbtb38, Rbp2, Pik3cb, Armc8, Ppp2r3a, Cep63, Anapc13, Nphp3, Gm33054, Cpne4, Ppm1m, Twf2, Tlr9, Dusp7, Rpl29, Rad54l2, Mapkapk3, Cish, Nprl2, Cyb561d2, ENSMUSG00000102300,
Sema3b, Camkv, Gm37974, Traip, Gm20661, Gmppb, Apeh, Dalrd3, P4htm, Uqcrc1, Pfkfb4, Gm38004, ENSMUSG00000025646, Plxnb1, Cdc25a, Dhx30, Scap, Kif9, Klhl18, Nradd, Nbeal2, Pdcd6ip, Fbxl2, Glb1, Tmppe,
Dync1li1, ENSMUSG00000052724, Tgfbr2, Azi2, Gm45897, Vill, Slc25a38, Rpsa, Eif1b, D830035M03Rik, Higd1a, ENSMUSG00000111079, Snrk, Abhd5, Gm47128, Lars2, Otud5, Slc35a2, Suv39h1, Wdr13, Tbc1d25, Porcn, Xk, Fundc1, Gm14636,
Slc9a7, Uba1, Cdk16, Cfp, Elk1, Akap17b, Rpl39, Lamp2, Rap2c, Gpc4, 3830403N18Rik, Slc9a6, Htatsf1, Arhgef6, Rbmx, Atp11c, Fmr1, ENSMUSG00000098736, Ids, Vma21, Zfp275, Srpk3, L1cam, Irak1, Mir718,
Mir5132, Atp6ap1, Ikbkg, G6pdx, Gab3, ENSMUSG00000082244, Pls3, Tbl1x, ENSMUSG00000088278, Prrg1, Maged1, Amer1, Efnb1, Pja1, Eda, Snx12, Il2rg, ENSMUSG00000092463, Rps4x, Phka1, Rlim, 5530601H04Rik, Atrx, Pgk1, Hmgn5,
Apool, Cldn34c1, Cstf2, Trmt2b, Armcx4, B230119M05Rik, Armcx2, Gprasp1, Armcx5, Bhlhb9, Slc25a53, Fam199x, Pwwp3b, Trap1a, Tbc1d8b, Morc4, Psmd10, Atg4a, Ammecr1, Alg13, Apex2, Maged2, Gnl3l, A230072E10Rik, Phf8,
Hsd17b10, Tspyl2, Usp51, Mageh1, 9530051G07Rik, Ubqln2, Acot9, Prdx4, Sms, Map3k15, Pdha1, Phka2, Reps2, Syap1, Ca5b, Fancb, Mospd2, Gemin8, Tceanc, Prps2, Arhgap6, Eif2s3y

Transcription factor: Maz (MYC-associated zinc finger protein (purine-binding transcription factor))
